Organism: Danio rerio
Source: FishEnrichr library GO Biological Process 2018
Set type: genes annotated to a Gene Ontology biological process

Genes (51):
aebp1a ethe1 sppl2b si:ch211-276a23 cpm cpn1 mipepa anpepb.1 spcs1 nln erap1a gstt1a sppl3 ptges gstk2 cpda cpz lnpep gstk1 si:dkey-40m6 gstt1b erap1b enpep si:ch73-1a9 cpdb
hm13 mgst1.1 gstt2 cpe ide gsr trhde si:ch1073-459j12 gstr thop1 cpxm1a si:ch211-106j24 gstk4 spcs2 erap2 anpepa sec11a oplah bace2 carnmt1 npepps cpxm1b gstz1 spcs3 eef1g
psen2

Gene list: peptide metabolic process (GO:0006518)
